Organism: Homo sapiens
Source: Enrichr library Cancer Cell Line Encyclopedia
Set type: genes highly expressed in a cancer cell line relative to other lines
Resource: https://portals.broadinstitute.org/ccle/home

Genes (70):
- DIO2 (iodothyronine deiodinase 2)
- NPPB (natriuretic peptide B)
- CDKN2B-AS1 (CDKN2B and CDKN2A antisense cis and trans regulatory RNA 1)
- C5orf46 (chromosome 5 open reading frame 46)
- FRMPD4 (FERM and PDZ domain containing 4)
- CELA1 (chymotrypsin like elastase 1)
- PDCD1LG2 (programmed cell death 1 ligand 2)
- ATP6V1G3 (ATPase H+ transporting V1 subunit G3)
- C19orf18 (chromosome 19 open reading frame 18)
- GRIA3 (glutamate ionotropic receptor AMPA type subunit 3)
- CNN1 (calponin 1)
- ZXDA (zinc finger X-linked duplicated A)
- B3GALT2 (beta-1,3-galactosyltransferase 2)
- MMP12 (matrix metallopeptidase 12)
- GARIN1B (golgi associated RAB2 interactor 1B)
- CSMD2 (CUB and Sushi multiple domains 2)
- TTC28 (tetratricopeptide repeat domain 28)
- FLG (filaggrin)
- HSPB3 (heat shock protein family B (small) member 3)
- FOXG1 (forkhead box G1)
- CA3 (carbonic anhydrase 3)
- TMEM31 (transmembrane protein 31)
- LOC100379224
- SYTL5 (synaptotagmin like 5)
- KCTD4 (potassium channel tetramerization domain containing 4)
- MMP3 (matrix metallopeptidase 3)
- EPYC (epiphycan)
- PLA2G4C (phospholipase A2 group IVC)
- TCEAL7 (transcription elongation factor A like 7)
- DIRC3 (disrupted in renal carcinoma 3)
- LOC151760 (putative uncharacterized protein LOC151760)
- CFAP58 (cilia and flagella associated protein 58)
- KCNE4 (potassium voltage-gated channel subfamily E regulatory subunit 4)
- LINC02915 (long independently transcribed non-coding RNA 2915)
- KCNMB1 (potassium calcium-activated channel subfamily M regulatory beta subunit 1)
- CLUL1 (clusterin like 1)
- RAB12 (RAB12, member RAS oncogene family)
- GFRA1 (GDNF family receptor alpha 1)
- RIGI (RNA sensor RIG-I)
- RSAD2 (radical S-adenosyl methionine domain containing 2)
- CXCL11 (C-X-C motif chemokine ligand 11)
- SPATA9 (spermatogenesis associated 9)
- MSTN (myostatin)
- EDIL3 (EGF like and discoidin domains 3)
- CLEC1A (C-type lectin domain family 1 member A)
- GNMT (glycine N-methyltransferase)
- RTL3 (retrotransposon Gag like 3)
- TMEM178A (transmembrane protein 178A)
- CXCL10 (C-X-C motif chemokine ligand 10)
- FLT1 (fms related receptor tyrosine kinase 1)
- LGR5 (leucine rich repeat containing G protein-coupled receptor 5)
- LINC01551 (long independently transcribed non-coding RNA 1551)
- PCGEM1 (PCGEM1 prostate-specific transcript)
- ACTG2 (actin gamma 2, smooth muscle)
- ELSPBP1 (epididymal sperm binding protein 1)
- BRINP1 (BMP/retinoic acid inducible neural specific 1)
- RARB (retinoic acid receptor beta)
- LOC100507466
- PCDHB16 (protocadherin beta 16)
- C1orf94 (chromosome 1 open reading frame 94)
- DOCK3 (dedicator of cytokinesis 3)
- PCLO (piccolo presynaptic cytomatrix protein)
- NYAP2 (neuronal tyrosine-phosphorylated phosphoinositide-3-kinase adaptor 2)
- LRRC17 (leucine rich repeat containing 17)
- POU3F2 (POU class 3 homeobox 2)
- CDH8 (cadherin 8)
- CCL5 (C-C motif chemokine ligand 5)
- CYP2C8 (cytochrome P450 family 2 subfamily C member 8)
- ZCWPW2 (zinc finger CW-type and PWWP domain containing 2)
- LOC283547

Gene list: KALS1 CENTRAL NERVOUS SYSTEM
